response to amyloid-beta
Rattus norvegicus, Gene Ontology annotations

Any process that results in a change in state or activity of a cell or an organism (in terms of movement, secretion, enzyme production, gene expression, etc.) as a result of a amyloid-beta stimulus.

Identifier: GO:1904645
Synonyms: response to beta-amyloid
Parent terms: is a response to nitrogen compound; is a response to oxygen-containing compound
Child terms with annotated genes: cellular response to amyloid-beta (57)
Aspect: biological process
Evidence codes: IDA direct assay; IEA electronic annotation; IEP expression pattern; IMP mutant phenotype; ISO sequence orthology

Genes annotated directly (9):
- Prnp (prion protein): involved in, IEA; ISO
- Syp (synaptophysin): involved in, IEP PMID:20847448
- Mmp2 (matrix metallopeptidase 2): involved in, IEA; ISO
- Hdac2 (histone deacetylase 2): involved in, IEP PMID:24441681
- Bcl2 (BCL2, apoptosis regulator): involved in, IEP PMID:18374914
- Dnm1 (dynamin 1): involved in, IEP PMID:20847448
- Mir200c (microRNA 200c): involved in, IDA (occurs in neuron) PMID:28008308; IMP PMID:28008308
- Fyn (FYN proto-oncogene, Src family tyrosine kinase): involved in, IEA; ISO
- Mrtfa (myocardin related transcription factor A): involved in, IEP PMID:27387387

Genes annotated directly: involved in, ISO (7):
- Ager (advanced glycosylation end product-specific receptor)
- Cacna1a (calcium voltage-gated channel subunit alpha1 A)
- Cacna1b (calcium voltage-gated channel subunit alpha1 B)
- Calcr (calcitonin receptor)
- Chrna7 (cholinergic receptor nicotinic alpha 7 subunit)
- Mmp9 (matrix metallopeptidase 9)
- Ramp3 (receptor activity modifying protein 3)

Further genes annotated to more specific terms (53):
Mir200a, Bace1, Tlr4, LOC134486712, Bcl2l2, Cd36l1, Mapk8, Fn1, Adrb2, Lrp1, Foxo3, Vcam1, Syk, Gsk3b, Mir140, Mir146a, Nampt, Tyrobp, Igf1, Ephb2, Psen1, Itga4, Bcl2l11, App, Atp1a3,
Ngfr, Tlr6, Lgmn, Lcn2, Igf1r, Fpr2, Casp4, Cacna2d1, Grm5, Sirt1, Cacna1c, Mir106b, Cacnb1, Abcc1, Fcgr2b, Parp1, Cdk5, Cacna1d, Trem2, Mir98, Vdr, Epha4, Tnf, Icam1, Cd36,
Mapk9, Snx6, Gja1
